GO term: granulocyte colony-stimulating factor signaling pathway
Species: Xenopus laevis
Database: Gene Ontology annotations
Description: The series of molecular signals initiated by the binding of the cytokine granulocyte colony-stimulating factor (G-CSF) to its receptor on the surface of a target cell, and ending with the regulation of a downstream cellular process, e.g. transcription. G-CSF binds to the receptor (CSF3R).
Identifier: GO:0038158
Synonyms: CSF3 signaling pathway; G-CSF receptor signaling pathway; G-CSF signaling pathway; granulocyte colony-stimulating factor receptor signaling pathway
Parent terms: is a cytokine-mediated signaling pathway
Aspect: biological process
Evidence codes: ISS sequence or structural similarity

Genes annotated directly (1):
- jagn1.L (jagunal homolog 1 L homeolog): acts upstream of or within, ISS
